positive regulation of tight junction disassembly
Rattus norvegicus, Gene Ontology annotations

Any process that activates or increases the frequency, rate or extent of tight junction disassembly.

Identifier: GO:1905075
Synonyms: positive regulation of occluding cell junction disassembly; positive regulation of occluding junction disassembly; up regulation of occluding cell junction disassembly; up regulation of tight junction disassembly; up-regulation of occluding cell junction disassembly; up-regulation of tight junction disassembly
Parent terms: is a positive regulation of cellular component organization; is a regulation of tight junction disassembly
Regulates: positively regulates tight junction disassembly
Aspect: biological process
Evidence codes: IMP mutant phenotype; ISO sequence orthology

Genes annotated directly (5):
- Abcc8 (ATP binding cassette subfamily C member 8): involved in, IMP PMID:23633925
- Il1b (interleukin 1 beta): acts upstream of, ISO
- Mylk3 (myosin light chain kinase 3): acts upstream of or within, ISO
- Tgfb3 (transforming growth factor, beta 3): involved in, ISO
- Tgfbr1 (transforming growth factor, beta receptor 1): involved in, ISO
